# ectopic kidney

Organism: Mus musculus
Source: Mouse Genome Informatics, Mammalian Phenotype annotations of single-gene genotypes

a kidney located outside of its normal position usually due to failed migration of the ureteral bud and developing metanephric blastema to the renal fossa; the most common example of renal ectopia is a pelvic kidney; other sites of ectopic kidneys include the iliac region, the abdomen, the chest, and, in some cases, the contralateral side, referred to as crossed

Genes whose perturbation gives this phenotype (3):
- Pbx1 (pre B cell leukemia homeobox 1): Pbx1<tm1Mlc>/Pbx1<tm1Mlc> PMID:11566859
- Ret (ret proto-oncogene): Ret<tm11(RET)Jmi>/Ret<tm11(RET)Jmi> PMID:16452504
- Agtr2 (angiotensin II receptor, type 2): Agtr2<tm1Tin>/Y PMID:10024874; Agtr2<tm1Tin>/Agtr2<tm1Tin> PMID:10024874

Further genes annotated to more specific terms (5):
- Chtop (chromatin target of PRMT1)
- Cyp26a1 (cytochrome P450, family 26, subfamily a, polypeptide 1)
- Foxd1 (forkhead box D1)
- Nog (noggin)
- Sh3pxd2a (SH3 and PX domains 2A)

Identifier: MP:0003600
Synonyms: renal ectopia
Parent terms: is a abnormal kidney morphology
Child terms with annotated genes: pelvic kidney (6)
